# implants

Organism: Homo sapiens
Source: Harmonizome dataset GeneRIF Biological Term Annotations
Set type: biological term
Association: gene-biological term associations from literature-supported statements describing functions of genes
Measurement: association by literature curation

Genes (29):
- BMP2 (bone morphogenetic protein 2)
- BRAF (B-Raf proto-oncogene, serine/threonine kinase)
- CALB2 (calbindin 2)
- CALCR (calcitonin receptor)
- CD34 (CD34 molecule)
- CNR2 (cannabinoid receptor 2)
- DPP4 (dipeptidyl peptidase 4)
- ELN (elastin)
- EPHB2 (EPH receptor B2)
- FN1 (fibronectin 1)
- GJB2 (gap junction protein beta 2)
- IL10 (interleukin 10)
- IL17C (interleukin 17C)
- IL18 (interleukin 18)
- IL1A (interleukin 1 alpha)
- IL1B (interleukin 1 beta)
- IL1R2 (interleukin 1 receptor type 2)
- IRAK3 (interleukin 1 receptor associated kinase 3)
- KRAS (KRas proto-oncogene, GTPase)
- MIF (macrophage migration inhibitory factor)
- MMP11 (matrix metallopeptidase 11)
- MMP2 (matrix metallopeptidase 2)
- MMP26 (matrix metallopeptidase 26)
- NGF (nerve growth factor)
- OTOF (otoferlin)
- PAEP (progestagen associated endometrial protein)
- TGFB1 (transforming growth factor beta 1)
- TNFRSF11B (TNF receptor superfamily member 11b)
- TNFSF11 (TNF superfamily member 11)
